Organism: Homo sapiens
Source: Enrichr library ARCHS4 TFs Coexp
Set type: genes whose expression correlates most with the named gene across public RNA-seq samples
Resource: http://amp.pharm.mssm.edu/archs4

Genes (299):
AC006028.11 AC015849.14 AC018463.4 AC027612.3 AC037459.4 AC108925.1 AC110926.4 AC111200.2 AC136616.1 AC241377.1 ACTG1P3 AKAP10 AL161905.1 AL358113.1 ALG10B ALKBH6 ANAPC1P1 ANKRD20A11P ANKRD36BP1 ANP32BP1 ARHGAP11A ARHGEF28 ARIH2OS ARL2-SNX15 ARL6IP1P3
ARX AS3MT ATP5F1D B3GALT1 BMP7 BMS1P21 BORCS7 BTBD7P1 C21orf58 C6orf118 C6orf136 C6orf52 CACTIN CATSPER2 CCDC59 CCNG2 CD82 CDKL3 CENPO CENPV CEP152 CH17-125A10.1 CH507-42P11.1 CHCHD3 CHCHD7
CKS2 CMTM8 CNPY1 CNTN6 COX18 COX6B2 COX6C CPT1C CSAD CSF2RA CSKMT CTC-487M23.8 CTD-2124B8.2 CTD-2369P2.12 CTD-2515H24.1 CTD-2535L24.2 CTDSPL2 CYP39A1 DCAF13 DDC DDX50P1 DENND2A DEPDC1B DESI1 DHFR
DIAPH3 DIPK2A DMRTA1 DNAAF19 DNAJC22 DPRXP4 DPY19L4 EIF3LP2 EIF5AP2 EIF5AP4 ELP5 EMC3-AS1 EN1 EN2 EPHB2 ERP29P1 ETF1P2 EXOSC2 FAM186A FANCD2 FHP1 FKRP FLCN FLT3LG FOXA2
FOXB1 FZD2 GCNT1P1 GFM1 GPR157 GTF2H2 GTSE1 H4C3 HAGH HDIP1 HERC2P4 HES1 HES2 HMGB2 HMGN2P3 HMGN2P4 HNRNPA1 HSH2D HSPA1L ICA1L IL18BP INKA2 ITGAE KCNH1 KCNQ5
KHDRBS1 KIF6 KLC4 KLHL13 KRT18P59 LGI1 LIMS4 LL0XNC01-240C2.1 LMX1A LMX1B LRRC34 LUC7L2 LUZP1 LY75 MCM8 MDM4 MEX3D MICA MOK MPV17L MRE11P1 MRPL40 MRPS28 MS4A7 MSX2
MTATP8P2 MTHFD1 MTND4P30 MUTYH MYO15A MZT2A NACAP2 NBEAL1 NBPF17P NBPF25P NCAPH NDC80 NDUFB3 NEDD8-MDP1 NELFA NMNAT1 NXPH2 OPA3 OPRD1 OTUB1 OTX2 PAX2 PCDHB7 PCLAF PDCL
PIMREG PIN4 PKIB POGLUT3 POLR2G POM121L14P POU3F1 POU3F2 PRORSD1P PTMA PTP4A2P1 RAD51AP1 RAX2 RBM8B RBMXL1 RHBDL2 RHOQP1 RHOQP2 RIMKLBP1 RMI2 RNASEH2A RP1-302G2.5 RP1-4G17.5 RP11-1012A1.7 RP11-1021N1.1
RP11-1036F1.1 RP11-124L9.6 RP11-128B16.5 RP11-175P19.2 RP11-220H4.6 RP11-266L9.6 RP11-286N22.8 RP11-301M17.1 RP11-312J18.5 RP11-371E8.4 RP11-382D8.5 RP11-449H3.1 RP11-574F21.3 RP11-746P2.3 RP11-815J4.6 RP4-566D2.1 RP4-613B23.5 RP5-994D16.11 RPEL1 RPL21 RPL30 RPL37 RPL39 RPL6P2 RPL7P41
RPS20 RPS20P22 RPS4Y1 RPSAP63 RRP12 S100PBP SBF2 SDHC SEM1 SERPINI2 SF3B6 SH3BP2 SHH SHLD1 SLC18A1 SLC1A6 SLC25A16 SLC25A53 SLC30A3 SLC35B1 SLC35D3 SLC35E1P1 SLC51A SLC60A2 SLCO5A1
SMYD4 SOWAHC SOX2 SPRYD7 SSU72 ST6GALNAC6 STEEP1 STX4 SULT1C2 SUMO2 SUPT7L SYCE2 TBC1D3JP TCF23 TERF1P5 THOC5 TJAP1 TMA7 TMX2-CTNND1 TNN TOX3 TPTE2P5 TRAPPC13P1 TRIM5 TRMT9B
TRPC3 TTLL5 TUBGCP2 UBE2D3P2 UBE2V1P1 VRK3 WDR33 WDR83OS YAE1 ZCCHC8 ZMAT4 ZNF200 ZNF397 ZNF490 ZNF500 ZNF503 ZNF557 ZNF583 ZNF599 ZNF736 ZNF765 ZNF793 ZRANB3 ZSCAN22

Gene list: U2AF1 human tf ARCHS4 coexpression
